# inner ear morphogenesis

Organism: Homo sapiens
Source: Gene Ontology annotations
Aspect: biological process
Evidence codes: IBA biological aspect of ancestor; IEA electronic annotation; IGI genetic interaction; IMP mutant phenotype; ISS sequence or structural similarity

The process in which the anatomical structures of the inner ear are generated and organized. The inner ear is the structure in vertebrates that contains the organs of balance and hearing. It consists of soft hollow sensory structures (the membranous labyrinth) containing fluid (endolymph) surrounded by fluid (perilymph) and encased in a bony cavity (the bony labyrinth). It consists of two chambers, the sacculus and utriculus, from which arise the cochlea and semicircular canals respectively.

Genes annotated directly (11):
- PAX8 (paired box 8): involved in, ISS; IEA
- KCNQ1 (potassium voltage-gated channel subfamily Q member 1): involved in, IEA
- TIFAB (TIFA inhibitor): involved in, IGI with DCANP1, NEUROG1 PMID:23419067
- DCANP1 (dendritic cell associated nuclear protein 1): involved in, IGI with TIFAB, NEUROG1 PMID:23419067
- NEUROG1 (neurogenin 1): involved in, IGI with TIFAB, DCANP1 PMID:23419067
- ATP6V1B1 (ATPase H+ transporting V1 subunit B1): involved in, IMP PMID:19639346
- TFAP2A (transcription factor AP-2 alpha): involved in, IMP PMID:21204207
- TBX3 (T-box transcription factor 3): involved in, IEA
- EPHB2 (EPH receptor B2): involved in, ISS; IEA
- ATP8A2 (ATPase phospholipid transporting 8A2): involved in, IEA
- CHD7 (chromodomain helicase DNA binding protein 7): involved in, IMP PMID:15300250; IBA; IEA

Genes annotated directly: involved in, IBA (4):
TMIE, SOBP, MYO6, EYA1

Genes annotated directly: involved in, ISS (6):
FGFR2, PAX2, SIX1, TBX1, USH1C, ZIC1

Further genes annotated to more specific terms (26):
WHRN TPRN PLS1 TCAP STRC SLC44A4 MYO3B NECTIN3 HOXA1 PDZD7 NECTIN1 REST ANKRD24 HPN PROX1 POU3F4 SPARC TBX2 TTC39C SOX9 CLRN2 TBX18 SOD1 CEP290 OTOP1
MYO3A

Identifier: GO:0042472
Parent terms: is a embryonic morphogenesis; part of ear morphogenesis; part of inner ear development
Child terms with annotated genes: auditory receptor cell morphogenesis (10); otolith morphogenesis (3); semicircular canal morphogenesis (4); vestibular receptor cell morphogenesis (1); otic vesicle morphogenesis (5); cochlea morphogenesis (15)
